Gene list: hormone
Species: Homo sapiens
Database: Harmonizome dataset Phosphosite Textmining Biological Term Annotations
Description: Originally referring to an endogenous compound that is formed in specialized organ or group of cells and carried to another organ or group of cells, in the same organism, upon which it has a specific regulatory function, the term is now commonly used to include non-endogenous, semi-synthetic and fully synthetic analogues of such compounds. (Chemical Entities of Biological Interest Ontology, CHEBI_24621)
Set type: biological term
Association: protein-biological term associations by occurrence of biological term in abstracts of publications describing phosphosite on protein
Measurement: association by text-mining

Genes (223):
PTH1R, TRIP6, ATF1, LEPR, MED1, PLCG1, PGR, PRKAA2, PPP1R1B, NR1H3, LPIN1, GFPT1, RPS6KB1, CACNA1C, GSK3A, NCOA2, ADCY8, STAT3, FLNA, GAL, RELA, PAK1, SREBF1, SSTR2, STAT1,
AQP2, JAK1, SNAPIN, FDX1, MBD4, KCNA2, EEF2K, KCNJ8, NPR1, WEE2, ABCC9, MAPK3, THRB, CFL1, IRS1, NCOA3, TH, MAPK8, RHOA, CRHR1, JUN, SIRPA, ANXA1, NEDD4L, KCNH2,
IGF1R, POLR2A, MYL12B, PGRMC1, FKBP4, SRC, PPP1R2, RPS6KA1, POU1F1, NOS3, AR, SLC12A5, CAV1, PRKCZ, FOXO3, CDK1, PPP1R12A, EIF4EBP1, HNF4A, CHGA, SREBF2, PPARG, FOXO1, MAPK14, PPARGC1A,
NR5A1, PGAP3, SP1, KRT8, PRKAR2B, RPS6KA3, PRKCB, DUOX1, BRCA1, ERBB2, RARA, SLC12A1, SSTR5, H3C1, EPOR, PPP2CA, GRIA1, GYS1, PIK3R1, PRL, GHR, PRKCD, MPL, KCNA4, ADRB2,
PDE3B, STAT5A, PRKCQ, CREB1, PTEN, GDI1, STAR, SCG5, SLC2A2, CITED1, PLD1, CASR, BRSK2, GHRL, JAK2, CRTC2, MC4R, JAK3, THRA, PLA2G4A, AKT1, VIM, NCOR2, GAP43, ELF4,
LIPE, PDPK1, STAT5B, CTBP2, GAST, ACACB, SLC26A4, STC2, TP53, ESR1, TRPV5, PTK2B, CYP19A1, NFKBIA, TRHR, RXRA, PA2G4, CDK5R1, PRKG1, GATA4, ATP1A1, PTPN6, EGFR, MAPT, RUNX2,
WNK4, AANAT, SNAP23, INSR, RPH3A, CHGB, SH2B1, GH1, SIK1, GJA1, SLC14A2, KCNK18, H1-1, DNAJC5, LHX3, NPR2, SOX9, SCG2, GRB2, AVPR2, MAPK1, NR3C1, SLC9A3, BAD, PRLR,
GSK3B, KCNK2, CEBPB, PRKAA1, PRKAR2A, CTBP1, RAF1, PLD2, LRP6, NR5A2, SYN1, GNAZ, STAT4, CTNNB1, ESR2, ACACA, ACO1, PRKCI, RB1, MITF, VDR, PLIN1, RAP1GAP, LIMK1, PRKCA,
FLII, PRKD1, CAMK1, MAP2K1, SNPH, SGK1, SIK2, NSF, RPS6, ETS1, WBP2, HSPB6, LRP2, PSMC5, WWOX, BIRC5, ELK1, RAPGEF1, PDE6G, NHERF1, MTOR, PLN, CACNA1D
